Organism: Homo sapiens
Source: GeneSigDB
Tissue: Stem Cell
Study organism: Human
Platform: Custom cDNA Array
Source paper: PMID 16012520, Table21

Genes (40):
- POLQ (DNA polymerase theta)
- TPBG (trophoblast glycoprotein)
- TULP3 (TUB like protein 3)
- BCAR1 (BCAR1 scaffold protein, Cas family member)
- TIMM10 (translocase of inner mitochondrial membrane 10)
- ARHGDIB (Rho GDP dissociation inhibitor beta)
- GAS7 (growth arrest specific 7)
- CORO1A (coronin 1A)
- SPAG9 (sperm associated antigen 9)
- GCAT (glycine C-acetyltransferase)
- SNUPN (snurportin 1)
- TPI1 (triosephosphate isomerase 1)
- EBP (EBP cholestenol delta-isomerase)
- LCP2 (lymphocyte cytosolic protein 2)
- PSD4 (pleckstrin and Sec7 domain containing 4)
- EXTL1 (exostosin like glycosyltransferase 1)
- DDAH1 (dimethylarginine dimethylaminohydrolase 1)
- GNA11 (G protein subunit alpha 11)
- MED21 (mediator complex subunit 21)
- WAS (WASP actin nucleation promoting factor)
- PHF2 (PHD finger protein 2)
- CAST (calpastatin)
- HLA-DOA (major histocompatibility complex, class II, DO alpha)
- IDH3A (isocitrate dehydrogenase (NAD(+)) 3 catalytic subunit alpha)
- AGRN (agrin)
- ASCC3 (activating signal cointegrator 1 complex subunit 3)
- SLC39A1 (solute carrier family 39 member 1)
- CTTN (cortactin)
- TMED3 (transmembrane p24 trafficking protein 3)
- TTF2 (transcription termination factor 2)
- FXYD1 (FXYD domain containing ion transport regulator 1)
- ATN1 (atrophin 1)
- PTTG1IP (PTTG1 interacting protein)
- STAT1 (signal transducer and activator of transcription 1)
- ABCB6 (ATP binding cassette subfamily B member 6 (LAN blood group))
- RAC2 (Rac family small GTPase 2)
- FBRSL1 (fibrosin like 1)
- BNIP2 (BCL2 interacting protein 2)
- NIPBL (NIPBL cohesin loading factor)
- MAPK11 (mitogen-activated protein kinase 11)

Signature: StemCell_Rickardson05_40genes
Table 2. The genes with highest positive and negative correlations to doxorubicin
